Organism: Homo sapiens
Source: Rat Genome Database disease ontology annotations
Evidence codes: IAGP association of genotype and phenotype

Genes annotated directly (1):
- PPP3CA (protein phosphatase 3 catalytic subunit alpha): IAGP from ClinVar; IAGP from OMIM; IAGP from ClinVar PMID:17576681; 3 more

Disease: developmental and epileptic encephalopathy 91
A developmental and epileptic encephalopathy characterized by onset of refractory multifocal seizures in the first weeks or years of life, delayed psychomotor development, poor or absent speech, and severe to profound intellectual disability that has material basis in heterozygous mutation in the PPP3CA gene on chromosome 4q24.
Identifier: DOID:0080472
Synonyms: DEE91; IECEE1; infantile or early childhood epileptic encephalopathy 1
Parent terms: is a autosomal dominant disease; is a developmental and epileptic encephalopathy
